P-body
Sus scrofa, Gene Ontology annotations

A focus in the cytoplasm where mRNAs may become inactivated by decapping or some other mechanism. Protein and RNA localized to these foci are involved in mRNA degradation, nonsense-mediated mRNA decay (NMD), translational repression, and RNA-mediated gene silencing.

Identifier: GO:0000932
Synonyms: cytoplasmic mRNA processing body; P body
Parent terms: is a cytoplasmic ribonucleoprotein granule
Aspect: cellular component
Evidence codes: IBA biological aspect of ancestor; IEA electronic annotation

Genes annotated directly: is active in, IBA (9):
- SAMD4B (sterile alpha motif domain containing 4B)
- DCP1B (decapping mRNA 1B)
- AICDA (activation induced cytidine deaminase)
- LSM4 (LSM4 homolog, U6 small nuclear RNA and mRNA degradation associated)
- TNRC6B (trinucleotide repeat containing adaptor 6B)
- A0A287A3I4
- A0A8D1IP51
- TNRC6C (trinucleotide repeat containing adaptor 6C)
- DCPS (decapping enzyme, scavenger)

Genes annotated directly: located in, IEA (35):
AGO2, AGO3, BTBD1, BTBD2, CSDE1, DIS3L2, EIF4E2, EIF4ENIF1, FAM184A, GARRE1, IGF2BP1, IGF2BP2, IGF2BP3, MEX3A, MEX3B, MOV10, NANOS2, NBDY, NOCT, PAN3, PATL1, PSMA2, PSMA4, PSMA6, PTBP1,
PUM1, RC3H1, RC3H2, SHFL, TRIM21, YBX1, YTHDF1, YTHDF2, YTHDF3, ZC3H12D

Genes annotated directly: is active in, IBA | located in, IEA (15):
- PNRC2 (proline rich nuclear receptor coactivator 2)
- LSM1 (LSM1 homolog, mRNA degradation associated)
- CNOT9 (CCR4-NOT transcription complex subunit 9)
- TNRC6A (trinucleotide repeat containing adaptor 6A)
- CNOT3 (CCR4-NOT transcription complex subunit 3)
- SPG11 (SPG11 vesicle trafficking associated, spatacsin)
- LIMD1 (LIM domain containing 1)
- EDC3 (enhancer of mRNA decapping 3)
- DCP1A (decapping mRNA 1A)
- DCP2 (decapping mRNA 2)
- TRIM71 (tripartite motif containing 71)
- PAN2 (poly(A) specific ribonuclease subunit PAN2)
- WTIP (WT1 interacting protein)
- EDC4 (enhancer of mRNA decapping 4)
- CNOT1 (CCR4-NOT transcription complex subunit 1)
